Organism: Sus scrofa
Source: Gene Ontology annotations
Aspect: molecular function
Evidence codes: IEA electronic annotation

Genes annotated directly (1):
- CYP39A1 (cytochrome P450 family 39 subfamily A member 1): enables, IEA

Further genes annotated to more specific terms (2):
CYP7B1, CYP7A1

GO term: steroid 7-alpha-hydroxylase activity
Catalysis of the reaction: a steroid + AH2 + O2 = 7-alpha-hydroxysteroid + H2O.
Identifier: GO:0008387
Parent terms: is a steroid hydroxylase activity; is a oxidoreductase activity, acting on paired donors, with incorporation or reduction of molecular oxygen
Child terms with annotated genes: cholesterol 7-alpha-monooxygenase activity (1); 24S-hydroxycholesterol 7-alpha-hydroxylase activity (2); 25-hydroxycholesterol 7-alpha-hydroxylase activity (1)
